neurogenesis
Canis lupus familiaris, Gene Ontology annotations

Generation of cells within the nervous system.

Identifier: GO:0022008
Synonyms: nervous system cell generation
Parent terms: is a cell differentiation; part of nervous system development
Child terms with annotated genes: gliogenesis (85); generation of neurons (598)
Aspect: biological process
Further genes annotated only to more specific terms: 636
Evidence codes: IBA biological aspect of ancestor; IEA electronic annotation; ISS sequence or structural similarity

Genes annotated directly (1):
- CLN5 (CLN5 intracellular trafficking protein): involved in, ISS; IEA

Genes annotated directly: involved in, IBA (24):
- A0A8I3NHF3
- DAGLA (diacylglycerol lipase alpha)
- FGF1 (fibroblast growth factor 1)
- FGF10 (fibroblast growth factor 10)
- FGF11 (fibroblast growth factor 11)
- FGF12 (fibroblast growth factor 12)
- FGF16 (fibroblast growth factor 16)
- FGF17 (fibroblast growth factor 17)
- FGF19 (fibroblast growth factor 19)
- FGF20 (fibroblast growth factor 20)
- FGF21 (fibroblast growth factor 21)
- FGF22 (fibroblast growth factor 22)
- FGF23 (fibroblast growth factor 23)
- FGF3 (fibroblast growth factor 3)
- FGF4 (fibroblast growth factor 4)
- FGF5 (fibroblast growth factor 5)
- FGF6 (fibroblast growth factor 6)
- FGF8 (fibroblast growth factor 8)
- FGF9 (fibroblast growth factor 9)
- HTT (huntingtin)
- JAG2 (jagged canonical Notch ligand 2)
- LPAR1 (lysophosphatidic acid receptor 1)
- NOTCH1 (notch receptor 1)
- TACC1 (transforming acidic coiled-coil containing protein 1)

Genes annotated directly: involved in, IBA; IEA (9):
BTBD1 BTBD2 BTBD6 DAGLB HAP1 PRDM12 TRAK1 TRAK2 WDR62

Genes annotated directly: involved in, IEA (25):
- ERBB4 (erb-b2 receptor tyrosine kinase 4)
- ASCL1 (achaete-scute family bHLH transcription factor 1)
- EGFR (epidermal growth factor receptor)
- NAV2 (neuron navigator 2)
- WNT5A (Wnt family member 5A)
- NDUFS2 (NADH:ubiquinone oxidoreductase core subunit S2)
- SLC1A1 (solute carrier family 1 member 1)
- CDK5RAP2 (CDK5 regulatory subunit associated protein 2)
- ERBB2 (erb-b2 receptor tyrosine kinase 2)
- TBX2 (T-box transcription factor 2)
- CACHD1 (cache domain containing 1)
- LEMD2 (LEM domain nuclear envelope protein 2)
- CXCR4 (C-X-C motif chemokine receptor 4)
- MESP1 (mesoderm posterior bHLH transcription factor 1)
- NAV1 (neuron navigator 1)
- WNT3A (Wnt family member 3A)
- ERBB3 (erb-b2 receptor tyrosine kinase 3)
- BTBD3 (BTB domain containing 3)
- KAT8 (lysine acetyltransferase 8)
- PGBD1 (piggyBac transposable element derived 1)
- NAV3 (neuron navigator 3)
- CCNYL1 (cyclin Y like 1)
- MARCKS (myristoylated alanine rich protein kinase C substrate)
- EPHB1 (EPH receptor B1)
- WNT1 (Wnt family member 1)
